# Tia1

Organism: Mus musculus
Source: miEAA, miRTarBase mature

microRNAs (3):
mmu-miR-362-5p mmu-miR-5098 mmu-miR-758-3p
